GO term: basement membrane assembly
Species: Sus scrofa
Database: Gene Ontology annotations
Description: The aggregation, arrangement and bonding together of a set of components to form a basement membrane, a part of the extracellular region that consists of a thin layer of dense material found in various animal tissues interposed between the cells and the adjacent connective tissue.
Identifier: GO:0070831
Parent terms: is a basement membrane organization; is a extracellular matrix assembly
Aspect: biological process
Evidence codes: IBA biological aspect of ancestor; IEA electronic annotation

Genes annotated directly (1):
- PXDN (peroxidasin): involved in, IBA; IEA

Genes annotated directly: involved in, IBA (6):
MEGF9, LAMB4, LAMB2, LAMB1, NTN4, LAMB3
